# SGB-1534

Organism: Homo sapiens
Source: Probes & Drugs

Targets (19):
- ADRA1A (adrenoceptor alpha 1A): biochemical pActivity 9.6
- ADRA1B (adrenoceptor alpha 1B): biochemical pActivity 9.6
- ADRA1D (adrenoceptor alpha 1D): biochemical pActivity 9.6
- ADRA2A (adrenoceptor alpha 2A): biochemical pActivity 5.8
- ADRA2B (adrenoceptor alpha 2B): biochemical pActivity 5.8
- ADRA2C (adrenoceptor alpha 2C): biochemical pActivity 5.8
- DRD2 (dopamine receptor D2): cellular pActivity 7.19
- DRD3 (dopamine receptor D3): cellular pActivity 7.14
- HRH1 (histamine receptor H1): biochemical pActivity 6.16
- HTR1A (5-hydroxytryptamine receptor 1A): biochemical pActivity 7.8
- HTR1B (5-hydroxytryptamine receptor 1B): biochemical pActivity 5.82
- HTR1D (5-hydroxytryptamine receptor 1D): biochemical pActivity 5.82
- HTR1F (5-hydroxytryptamine receptor 1F): biochemical pActivity 5.82
- HTR2A (5-hydroxytryptamine receptor 2A): biochemical pActivity 6.75
- HTR2B (5-hydroxytryptamine receptor 2B): biochemical pActivity 6.75
- HTR2C (5-hydroxytryptamine receptor 2C): biochemical pActivity 6.75
- SCN1A (sodium voltage-gated channel alpha subunit 1): biochemical pActivity 5.43
- SCN2A (sodium voltage-gated channel alpha subunit 2): biochemical pActivity 5.43
- SCN3A (sodium voltage-gated channel alpha subunit 3): biochemical pActivity 5.43
